Compound: PD019979
Species: Homo sapiens
Database: Probes & Drugs

Targets (4):
- HTR1A (5-hydroxytryptamine receptor 1A): biochemical pActivity 7.7; cellular pActivity 6.25
- HTR2A (5-hydroxytryptamine receptor 2A): biochemical pActivity 8.53; cellular pActivity 8.34
- HTR2B (5-hydroxytryptamine receptor 2B): biochemical pActivity 8.11; cellular pActivity 8.11
- HTR2C (5-hydroxytryptamine receptor 2C): biochemical pActivity 8.08; cellular pActivity 8.08
